# hypogonadotropic hypogonadism 24 without anosmia

Organism: Homo sapiens
Source: Rat Genome Database disease ontology annotations
Evidence codes: EXP inferred from experiment; IAGP association of genotype and phenotype

A hypogonadotropic hypogonadism that has material basis in homozygous or compound heterozygous mutation in the FSHB gene on chromosome 11p14.

Genes annotated directly (1):
- FSHB (follicle stimulating hormone subunit beta): EXP from CTD; IAGP from OMIM

Identifier: DOID:0090088
Synonyms: HH24; hypogonadotropic hypogonadism 24 with or without anosmia; isolated follicle-stimulating hormone deficiency; isolated FSH deficiency
Parent terms: is a autosomal recessive disease; is a hypogonadotropic hypogonadism; is a oligospermia
